Organism: Homo sapiens
Source: miEAA, miRPathDB GO Biological process mature

microRNAs (5):
hsa-miR-205-5p, hsa-miR-9-5p, hsa-miR-200b-3p, hsa-miR-29b-3p, hsa-miR-29a-3p

microRNA set: platelet-derived growth factor receptor-beta signaling pathway
